Organism: Rattus norvegicus
Source: Gene Ontology annotations
Aspect: biological process
Evidence codes: IEA electronic annotation; ISO sequence orthology; ISS sequence or structural similarity

Genes annotated directly (5):
- Il10 (interleukin 10): involved in, ISS; IEA; ISO
- Apoa1 (apolipoprotein A1): involved in, ISO
- Tnf (tumor necrosis factor): involved in, IEA; ISO
- Apoa2 (apolipoprotein A2): involved in, ISO
- Angpt1 (angiopoietin 1): acts upstream of or within, ISO

Further genes annotated to more specific terms (21):
Tgfb2, Tgfb1, Vsir, Foxp3, Arg1, Hmox1, Xcl1, Cuedc2, Ifnb1, Smad7, Tgfb3, Slamf1, Irak3, Bst2, Hfe, RT1-CE5, Lilrb4, Jak3, Tbx21, Cd96, Bcl6

GO term: negative regulation of cytokine production involved in immune response
Any process that stops, prevents, or reduces the frequency, rate, or extent of cytokine production contributing to an immune response.
Identifier: GO:0002719
Synonyms: down-regulation of cytokine production during immune response
Parent terms: is a negative regulation of cytokine production; is a negative regulation of production of molecular mediator of immune response; is a regulation of cytokine production involved in immune response
Regulates: negatively regulates cytokine production involved in immune response
Child terms with annotated genes: negative regulation of T cell cytokine production (11); negative regulation of natural killer cell cytokine production (2); negative regulation of dendritic cell cytokine production (2); negative regulation of macrophage cytokine production (5); negative regulation of mast cell cytokine production (2)
